GO term: embryonic heart tube development
Species: Sus scrofa
Database: Gene Ontology annotations
Description: The process whose specific outcome is the progression of the embryonic heart tube over time, from its formation to the mature structure. The heart tube forms as the heart rudiment from the heart field.
Identifier: GO:0035050
Parent terms: is a tube development; is a epithelium development; part of heart development; part of embryonic organ development
Child terms with annotated genes: embryonic heart tube morphogenesis (20); embryonic heart tube elongation (1); embryonic heart tube left/right pattern formation (1)
Aspect: biological process
Evidence codes: IEA electronic annotation

Genes annotated directly: involved in, IEA (7):
- EDN1 (endothelin 1)
- CHRD (chordin)
- ECE1 (endothelin converting enzyme 1)
- PLXNA4 (plexin A4)
- NKX2-6 (NK2 homeobox 6)
- EDNRA (endothelin receptor type A)
- CDC42 (cell division cycle 42)

Further genes annotated to more specific terms (21):
APLNR ASB2 CCDC40 DLL1 DNAAF1 DVL1 DVL2 ENG FOXH1 GATA4 HES1 IHH MEF2C MESP1 NOTCH1 NPHP3 PITX2 SMO SOX17 TBX20 VANGL2
